oropharynx cancer
Saccharomyces cerevisiae S288C, Alliance of Genome Resources disease annotations

A pharynx cancer that is located in the oropharynx.

Identifier: DOID:8557
Synonyms: cancer of oropharnyx; cancer of the oropharynx; malignant neoplasm of oropharynx; malignant oropharyngeal tumor; malignant tumor of oropharynx; malignant tumour of mesopharynx
Parent terms: is a pharynx cancer; is a Oropharyngeal Neoplasms
Child terms with annotated genes: tonsil cancer (5)
Evidence codes: IEA electronic annotation

Associated genes (1):
- IRE1 (bifunctional endoribonuclease/protein kinase IRE1): marker via orthology, IEA based on ERN1 (Hsa)

Further genes annotated to more specific terms (5):
- YUH1 (ubiquitin-specific protease YUH1)
- MUP1 (Mup1p)
- RAT1 (ssRNA exonuclease RAT1)
- CYC8 (transcription regulator CYC8)
- MEC1 (protein kinase MEC1)
